# ZNF146 (zinc finger protein 146)

Organism: Homo sapiens
Source: ChEA3 tissue library, innate immunity
Content: genes co-expressed with the factor in samples of this tissue

Co-expressed genes (300):
UBA2, RPL7L1, SYNCRIP, SRSF1, SUPT16H, SMARCC1, HNRNPU, CSDE1, WDR3, TOMM20, XPO1, EIF4G2, CAPRIN1, SSRP1, IPO5, HNRNPR, DDX1, CSNK2A1, OLA1, U2SURP, IREB2, HBS1L, XPOT, MPHOSPH10, CAND1,
TCERG1, RBMX, SET, TARS1, POLR2B, ZHX1, HNRNPA1, DNM1L, TPR, LARP1, HAUS6, GTF2I, VIRMA, MTREX, SMARCAD1, SERBP1, COPS2, ZNHIT6, DCAF17, TOPBP1, ILF3, ATL2, GTF3C4, ODF2, ZFR,
NPM1, STMN1, TOMM70, KPNB1, ATXN7L3B, PRKDC, LARS1, PDS5A, CCT2, HEATR1, LUC7L2, ACACA, ALKBH8, CNOT6, LRP8, USP7, CDK6, LIG3, NSD2, RPRD1A, ANKRD17, CFAP97, NUDT21, BAZ1B, ANP32E,
TRMT11, DENR, MORF4L2, INTS13, SUDS3, NONO, HNRNPD, SRSF10, PKP4, GNL3, CBX3, HNRNPA3, TASOR, FBXO45, ADNP, SMC4, HDAC2, HMGB1, ODC1, SMC2, YWHAG, NKAPD1, RAB3GAP2, RNMT, CSPP1,
BPNT2, ZC3H15, PPAT, PAICS, NUCKS1, MLEC, FAM20B, UBE2V2, PABPC1, ZMYM4, CKAP5, DDX42, IPO7, BCLAF1, MDN1, ALDH18A1, LRRC58, NDC1, ZNF664, ZNF12, RFC1, ZNF644, TSR1, ZNF260, RAD21,
BMS1, ARHGAP19, IPO9, ZC3H11A, PTGES3, CTCF, AHCTF1, SEC63, EIF3J, SPDL1, USP1, CLPX, SMC1A, NAA15, GSPT1, ANKIB1, PSAT1, EEF1A1, CCT6A, ZNF638, TCF12, PUM2, EIF4B, AKAP1, OBI1,
MATR3, TNPO1, TMX3, HP1BP3, UPF2, GEMIN5, TOP2B, ZNF770, EPRS1, LRPPRC, GART, PARP1, DNAJC21, CBX2, SACS, CANX, AASDHPPT, AZIN1, ZSCAN29, MTHFD1L, PPP4R3B, CHD4, SLTM, RBBP4, C9orf40,
WDR82, ANP32A, RANBP6, TFAM, CHML, UBE2K, STAU2, ICE1, OTUD6B, KIAA1143, DROSHA, CCAR1, CIT, FUBP1, PHF14, UNC119B, HSP90AB1, UBFD1, CCDC14, HSPD1, LDHB, HNRNPA2B1, TNPO2, SMC3, TRIM37,
WASF1, MBTD1, UBE3A, METAP2, THUMPD3, HMGXB4, YWHAZ, UBA5, NPEPPS, G3BP2, FOXJ3, RBM26, CEP290, NRAS, PTPN11, TM9SF3, DCTN5, RBM27, TAF1, SOCS4, PDIK1L, PRPF38A, GPSM2, XRCC5, CCNB1IP1,
EEF2, SIN3A, ACLY, PHF10, PDCD7, SRP9, GLRB, ZNF24, SMARCA4, SENP6, TARDBP, LZTFL1, AARS1, CENPV, PPP2R5E, ZKSCAN1, ADGRA3, NFYB, TCP1, ARPP19, PRRC2C, SNW1, MAPK8, ZFP1, VEZT,
CCP110, HMGCR, USP13, CHAMP1, PRKCI, DHFR, EIF3E, THNSL1, CASP8AP2, PPM1G, GPAM, KRR1, TSN, CHD8, PPM1E, GCSH, DCAF1, FXR1, UHRF2, ABCE1, SKA2, CEBPZ, ZNF473, HLTF, SETD5,
WDHD1, NOLC1, SMN2, DHX9, RP11-603J24.9, LMNB2, KDM1A, RCCD1, SLC16A1, LANCL1, UCHL5, MDC1, GMPS, CBX5, PTMA, SEPTIN2, MACIR, VTA1, CETN3, MYO6, OXCT1, EIF4ENIF1, ZNF512B, CREBZF, ZFP91
